Organism: Mus musculus
Source: miEAA, miRWalk GO mature

microRNAs (4):
- mmu-miR-15a-5p
- mmu-miR-125b-5p
- mmu-miR-340-5p
- mmu-miR-29b-3p

microRNA set: GO0051881 regulation of mitochondrial membrane potential
